GO term: positive regulation of interleukin-8 production
Species: Macaca mulatta
Database: Gene Ontology annotations
Description: Any process that activates or increases the frequency, rate, or extent of interleukin-8 production.
Identifier: GO:0032757
Synonyms: positive regulation of IL-8 production; up regulation of interleukin-8 production; up-regulation of interleukin-8 production; upregulation of interleukin-8 production
Parent terms: is a positive regulation of cytokine production; is a regulation of interleukin-8 production
Regulates: positively regulates interleukin-8 production
Aspect: biological process
Evidence codes: IEA electronic annotation; ISS sequence or structural similarity

Genes annotated directly: involved in, IEA (45):
- AFAP1L2 (actin filament associated protein 1 like 2)
- BCL10 (BCL10 immune signaling adaptor)
- CD14 (CD14 molecule)
- CD2 (CD2 molecule)
- CD244 (CD244 molecule)
- CD58 (CD58 molecule)
- CD74 (CD74 molecule)
- CLEC7A (C-type lectin domain containing 7A)
- DDIT3 (DNA damage inducible transcript 3)
- DUOX1 (dual oxidase 1)
- ELANE (elastase, neutrophil expressed)
- F2R (coagulation factor II thrombin receptor)
- F2RL1 (F2R like trypsin receptor 1)
- FADD (Fas associated via death domain)
- FFAR2 (free fatty acid receptor 2)
- GDF2 (growth differentiation factor 2)
- IL17D (interleukin 17D)
- IL1B (interleukin 1 beta)
- IL6 (interleukin 6)
- LBP (lipopolysaccharide binding protein)
- LOC712405
- LOC720054 (heat shock 70 kDa protein 1A)
- MAVS (mitochondrial antiviral signaling protein)
- MYD88 (MYD88 innate immune signal transduction adaptor)
- NLRP10 (NLR family pyrin domain containing 10)
- NOD1 (nucleotide binding oligomerization domain containing 1)
- NOD2 (nucleotide binding oligomerization domain containing 2)
- PRG3 (proteoglycan 3, pro eosinophil major basic protein 2)
- PRKD2 (protein kinase D2)
- PYCARD (PYD and CARD domain containing)
- RAB1A (RAB1A, member RAS oncogene family)
- RIGI (RNA sensor RIG-I)
- RIPK1 (receptor interacting serine/threonine kinase 1)
- SERPINE1 (serpin family E member 1)
- STAT3 (signal transducer and activator of transcription 3)
- SYK (spleen associated tyrosine kinase)
- TIRAP (TIR domain containing adaptor protein)
- TLR1 (toll like receptor 1)
- TLR2 (toll like receptor 2)
- TLR4 (toll like receptor 4)
- TLR7 (toll like receptor 7)
- TLR8 (toll like receptor 8)
- TLR9 (toll like receptor 9)
- TNF (tumor necrosis factor)
- WNT5A (Wnt family member 5A)

Genes annotated directly: involved in, IEA; ISS (6):
- ADIPOQ (adiponectin, C1Q and collagen domain containing)
- APOA2 (apolipoprotein A2)
- CHI3L1 (chitinase 3 like 1)
- HYAL2 (hyaluronidase 2)
- LEP (leptin)
- NOS2 (nitric oxide synthase 2)
